# myofibrillar myopathy 2(DOID:0080093)

Organism: Caenorhabditis elegans
Source: WormEnrichr library Human Diseases from WormBase 2018
Set type: genes linked to a human disease

Genes (10):
hsp-16.2, hsp-16.20, hsp-16.41, hsp-16.21, hsp-16.48, hsp-16.1, hsp-16.11, sip-1, hsp-16.49, hsp-17
